Organism: Homo sapiens
Source: ChEA3 tissue library, lymphatic
Content: genes co-expressed with the factor in samples of this tissue

Co-expressed genes (300):
USP7, LMNB1, TOP2B, SMARCC1, PTP4A2, BAZ1B, MSL2, PSIP1, PAXIP1, RAD21, ZBTB18, CD3G, ADORA2A, SSTR3, CHD4, GRAP2, NSD2, INCENP, CIB2, TFCP2, SEPTIN9, TERF2, ZNF101, RNASEH2B, EDEM1,
EPB41, KHDRBS1, CDV3, TOPBP1, ETS1, MSI2, PM20D2, SF3B2, SMPD3, HNRNPUL1, KDM3B, MTA3, UBTF, APBB1IP, THRAP3, STAG2, MEX3C, LBH, OXSR1, CNOT6, OSBPL11, ANP32B, GAL3ST4, PHF20L1, HNRNPD,
SMARCA4, WDR82, SFPQ, EPHB6, RABEP1, TMPO, ZNF711, SUZ12, BCL11B, PLCL1, SLAIN1, KDM1B, MBTD1, TERT, VAV1, PRKCB, GPR31, SART3, WAC, PATZ1, TRBV4-3, ANP32A, PBRM1, KDM1A, UBXN7,
CD1B, CBFA2T3, WAPL, SLC7A3, PUM2, CD1E, SPRING1, SH3KBP1, SSRP1, DCAF16, HNRNPA3, TCF12, RBM33, TGS1, CHD1, SBK1, SAFB, NCOA1, LY75, IKZF1, CALN1, CYFIP2, ZSCAN29, TAF8, NCOA5,
ALDH5A1, UPF2, CEP63, SP1, CD1A, PDCD7, PRP4K, DEFA6, HNRNPA1, RHBDD1, ZFP62, TRBV12-3, CDCA7L, CD1C, NLGN4X, GAB2, SET, TLK2, RAG2, ZFP91, TRBV10-3, TRBV6-2, PHF14, HIVEP3, ETV6,
RAB42, YTHDC1, TRAV41, MYBPC2, GPC2, HNRNPUL2, MOB1B, RAG1, CYP26B1, SCAF8, SIT1, SCAI, MIOS, PDE7A, TRBV9, FYB1, DDX18, TMEM131L, SMC1A, TRBV12-4, POGZ, ST8SIA2, CBFB, HNRNPUL2-BSCL2, XCR1,
TRBV20-1, SIN3A, CCDC117, CD8B, PTMA, DDX46, SUDS3, TSLIG3B, PTCRA, CCL25, TRBC2, HNRNPA2B1, HNRNPH1, ADA, RUFY1, DHFR, BCL9, KMT5B, ELOVL4, IL36A, PGBD4P1, RUFY3, LSM14A, EPX, BHLHE23,
NAP1L1, MTDH, KLF13, THEMIS, PXYLP1, DHX9, LDLRAD4, DYRK1A, FXR1, GLCCI1, RBAK, CHD8, CNTRL, DNAJC21, UIMC1, R3HDM1, VANGL2, TSLIG2, CHD3, STMN1, HES3, FOXN1, VHL, MARK2, PDS5A,
BRWD3, UBR5, BOD1L1, TRBV4-1, BRD7, CBX2, TBATA, PSMB11, ICE1, ACVR2B, ANKRD17, FUBP1, TRAV36DV7, LSM14B, ITPR2, STRBP, AFTPH, ACTR2, ADNP, LETM1, CD4, INTS8, CEP128, MED1, SINHCAF,
ARHGAP19, USP11, ZBTB14, SLIT1, SP3, TRBV5-6, NUCKS1, NDST2, SH2D7, SMARCD1, RRP1B, GJB6, JAKMIP2, IPO5, CBX1, TRBV5-1, CCR9, PPP2R5E, MATR3, TRBV12-5, ANKHD1, SETD2, CHAF1A, FIP1L1, HP1BP3,
SEPTIN6, TRBV6-5, SLC46A2, TFDP2, ZNF24, TCF20, PRKCG, PPP1CC, RNF220, THAP12, DHFR2, GABPB2, SATB1, PRSS16, SNRNP200, BPTF, TRBV29-1, TRBV6-6, ZC3H18, CHRNA3, TXLNB, ZNF609, FOXO6, TCF3, ASXL2,
CBX5, NIPA1, RBM27, KANSL1, CTD-2207O23.3, RTF1, GTF2A1, TRAV40, SCAF4, TRBV5-5, ZNF397, TAF15, BAZ1A, TUT4, TRBV30, BRD4, SRP72, MED13L, PPP4R3A, TTC24, CHMP7, POLR2D, TRAJ55, FCMR, SRPK2

Transcription factor: CTCF (CCCTC-binding factor)
